Factor: nhr-2 (Nuclear hormone receptor family member nhr-2)
Organism: Caenorhabditis elegans
Source: GTRD 18.06
Method: at least one ChIP-seq meta-cluster of the factor in the promoter, -1000 to +100 bp from the transcription start site

Bound genes (805):
21ur-10061, 21ur-10123, 21ur-10433, 21ur-10547, 21ur-10562, 21ur-10890, 21ur-10959, 21ur-11063, 21ur-11143, 21ur-11394, 21ur-11604, 21ur-11900, 21ur-11977, 21ur-11984, 21ur-12032, 21ur-12119, 21ur-12182, 21ur-12233, 21ur-12279, 21ur-12378, 21ur-1261, 21ur-12646, 21ur-13081, 21ur-13138, 21ur-13356,
21ur-13362, 21ur-13490, 21ur-13533, 21ur-13612, 21ur-13616, 21ur-13644, 21ur-1368, 21ur-13936, 21ur-14011, 21ur-14027, 21ur-14134, 21ur-14137, 21ur-14338, 21ur-14484, 21ur-14492, 21ur-14590, 21ur-14822, 21ur-150, 21ur-15064, 21ur-15210, 21ur-15293, 21ur-15304, 21ur-15444, 21ur-15538, 21ur-15630,
21ur-15652, 21ur-1578, 21ur-1580, 21ur-1591, 21ur-1645, 21ur-1757, 21ur-1800, 21ur-2258, 21ur-2361, 21ur-2427, 21ur-2698, 21ur-2924, 21ur-3117, 21ur-3129, 21ur-3285, 21ur-3718, 21ur-4224, 21ur-4225, 21ur-4337, 21ur-4374, 21ur-4452, 21ur-4552, 21ur-4853, 21ur-5007, 21ur-5144,
21ur-5209, 21ur-5222, 21ur-5639, 21ur-5714, 21ur-5745, 21ur-5867, 21ur-6144, 21ur-6201, 21ur-6375, 21ur-6499, 21ur-6522, 21ur-666, 21ur-6742, 21ur-6749, 21ur-7020, 21ur-7191, 21ur-7216, 21ur-7252, 21ur-7276, 21ur-7458, 21ur-759, 21ur-7690, 21ur-7725, 21ur-7732, 21ur-781,
21ur-823, 21ur-8344, 21ur-8802, 21ur-883, 21ur-8889, 21ur-9015, 21ur-9094, 21ur-915, 21ur-944, 21ur-9639, 21ur-9685, 21ur-9775, 21ur-9821, 21ur-9867, aakg-1, aat-3, aco-1, act-4, adah-1, AH9.7, ajm-1, alg-2, alg-5, amx-1, anr-25,
apm-3, apx-1, atp-1, atz-1, B0350.69, B0457.15, B0511.12, best-20, bet-2, bop-1, bud-31, C01C10.5, C01G6.13, C01G6.3, C03B1.16, C03B1.7, C04D8.3, C05A9.6, C05B5.15, C05B5.4, C05D2.12, C05D2.13, C06A1.9, C07D10.5, C08F8.10,
C09D8.11, C09D8.14, C09D8.15, C09F9.1, C10G11.13, C11E4.14, C14B1.2, C14B9.12, C14B9.2, C14F5.10, C14F5.11, C14F5.9, C16A3.11, C16B8.13, C16B8.4, C16B8.6, C16B8.8, C16B8.9, C17C3.22, C17C3.23, C17G1.9, C18B12.14, C18B12.4, C18B12.9, C25D7.17,
C25D7.9, C25F6.10, C25F6.12, C25F6.15, C27D6.14, C30C11.14, C31H2.13, C31H2.7, C31H5.4, C33A11.2, C33D12.14, C34F6.15, C35B8.6, C36B7.6, C36F7.14, C36F7.16, C36F7.21, C36F7.t3, C37A2.t1, C38D4.11, C39B5.2, C39E6.11, C44H4.11, C44H4.12, C46C11.4,
C47A4.1, C47G2.14, C54D2.14, C56C10.15, C56E6.11, cdc-25.2, cdc-48.1, cdf-1, cdk-2, cdl-1, ced-8, ceh-16, ceh-20, ceh-27, ceh-38, ceh-39, ceh-40, ceh-53, ceh-89, ces-1, ces-2, cgef-1, cht-1, cki-1, clec-266,
clp-10, clsp-1, coh-1, col-38, cox-5B, cox-6B, crh-2, crn-4, cup-2, cutl-2, cutl-25, cya-1, cyc-2.1, cye-1, cyk-3, D1046.16, D2024.14, D2024.15, ddr-2, dex-1, dhhc-10, dip-2, DL2.1, DL2.2, dnj-14,
dpy-27, drr-2, dsh-2, E02C12.12, ears-2, ect-2, eef-1A.1, eef-1A.2, eef-2, eelo-2, efl-3, egg-5, egl-27, egl-30, egl-44, ekl-4, elof-1, enpl-1, eor-2, eyg-1, F02G3.3, F02G3.5, F02G3.6, F07C6.4, F07H5.13,
F08F1.14, F08G2.10, F08G2.13, F08G2.5, F09A5.11, F09A5.3, F09C8.2, F09E5.22, F09F9.9, F10C1.17, F10C1.18, F10C1.9, F10E9.19, F10E9.4, F10E9.5, F10E9.7, F10F2.12, F11A6.14, F11A6.7, F11D5.29, F11D5.33, F11D5.35, F11D5.8, F12F6.15, F13C5.2,
F13E9.11, F14B8.12, F14F3.11, F14F3.15, F14F3.17, F16B12.6, F17A2.13, F17E5.2, F18H3.6, F19C6.11, F19C6.9, F21C10.10, F21D9.6, F22B3.19, F22D3.4, F22D3.7, F22E12.10, F22E12.9, F22F1.6, F22F1.t7, F23F1.4, F25D7.11, F25D7.9, F26A10.20, F26D11.16,
F26F12.10, F26F12.19, F26F4.14, F27D4.10, F27E11.6, F27E11.t1, F27E5.3, F28A12.8, F28C10.3, F28F5.14, F28F5.9, F28F9.2, F29C4.10, F31A3.5, F31E8.14, F31E8.7, F31E8.8, F31F7.5, F31F7.6, F32D8.13, F32D8.7, F32H2.13, F33E2.5, F36A2.7, F36H1.17,
F38B6.13, F39B2.14, F39G3.3, F40E10.11, F40E10.5, F40G9.6, F43G6.14, F43G9.14, F43G9.19, F44B9.11, F44F1.6, F45B8.16, F45B8.19, F45B8.9, F46F3.10, F46F3.11, F46F3.17, F46F3.6, F47B7.11, F47F6.13, F47F6.15, F52B10.17, F52B10.18, F52B10.22, F52B10.7,
F52B10.8, F52B10.9, F52F12.14, F52F12.16, F52F12.17, F52F12.8, F52H2.11, F52H2.12, F52H2.13, F52H2.14, F52H2.9, F53B3.10, F53B3.12, F53B3.5, F53C11.4, F53C11.5, F53H2.3, F54C9.12, F54C9.14, F54C9.16, F54C9.17, F54D10.5, F54E7.13, F54G8.6, F56D1.11,
F56D2.9, F56F3.8, F56F3.9, F57G12.1, F57G12.12, F57G12.6, F58A3.6, F58D5.5, F58H1.15, F58H1.22, F58H1.26, F59B1.8, F59C12.4, F59F3.10, F59F5.9, fahd-1, farl-11, fbxb-56, fbxb-70, fbxb-93, fbxc-36, fbxc-51, fkb-7, fkh-7, flcn-1,
fmi-1, frm-2, fust-1, fzr-1, gldi-4, glit-1, grk-1, gsa-1, H08J11.6, H28G03.2, H41C03.3, his-31, his-32, his-42, his-59, his-60, his-63, his-64, his-67, his-68, hlh-16, hmp-1, hsp-110, hsp-60, hsr-9,
htz-1, hxk-3, icd-1, icd-2, iff-2, igcm-4, ile-2, ins-24, inx-2, jac-1, jmjd-3.2, K01A6.11, K01A6.14, K01A6.9, K01A6.t1, K01G5.10, K03H9.10, K03H9.11, K03H9.14, K03H9.5, K03H9.7, K04B12.2, K04B12.6, K04B12.8, K04G2.14,
K04G2.7, K04G7.1, K08A8.27, K08B12.10, K08B12.3, K10B4.3, K11G9.10, K11H12.12, K11H12.13, K11H12.8, kbp-4, kin-34, lact-4, lag-2, lam-3, ldp-1, lect-2, let-4, lgl-1, lido-7, lin-36, lin-42, lin-7, linc-139, linc-43,
linc-78, lipl-7, lit-1, M02D8.3, M03A1.11, M03A1.12, M03A1.t2, M163.1, M163.17, M163.t1, M79.11, M79.14, M79.2, malt-1, mat-1, mca-1, mcrs-1, mct-6, mdl-1, meic-1, mff-1, mig-22, mir-354, mir-51, mir-5549,
mir-8190, mir-8192, mir-90, mnk-1, mog-3, mom-5, mrck-1, mrp-5, mrpl-44, mtre-1, mtss-1, myrf-1, nduc-2, nfx-1, nhl-2, nhr-152, nhr-2, nhr-23, nhr-32, nhr-35, nhr-91, nhr-94, npp-10, nrde-3, nspc-17,
nstp-5, ogt-1, pac-1, pal-1, par-2, par-3, pdi-1, pdi-6, pfk-1.1, pigl-1, piki-1, pkc-3, plk-2, plrg-1, pmpl-1, pqn-21, pqn-42, pqn-87, prel-3, prkl-1, prp-31, R02D5.14, R02D5.24, R02F2.1, R04A9.7,
R08E3.11, R08E3.5, R09A8.2, R106.6, R106.8, R119.5, R12E2.18, R13A5.7, R13G10.5, R13H4.11, R13H8.5, rab-18, rab-6.2, rad-51, ret-1, rfc-4, rgs-7, rgs-9, rig-1, rnst-2, rpl-11.2, rpl-15, rpl-18A, rpl-3, rpl-35,
rpl-35A, rpl-37A, rpl-5, rpl-7A, rpn-3, rpr-1, rps-13, rps-19, rps-20, rps-26, rsd-3, sax-1, scc-2, scpl-3, sec-16A.1, sec-61.G, sel-2, selt-1.1, serp-1.1, set-16, set-21, sex-1, slcr-46.3, sls-2.1, sls-2.2,
sls-2.4, sms-2, spe-39, spe-40, spe-58, spn-4, sqd-1, srh-2, srj-9, srpr-1.1, srt-63, ssb-1, sto-1, sucl-1, syd-2, syf-2, sym-4, T02C1.1, T02E9.11, T03F1.6, T04C9.10, T05A6.11, T05A6.14, T05A6.18, T05A6.8,
T06E8.6, T07D3.12, T09A12.1, T09B4.21, T09B4.8, T13G4.4, T14F9.13, T14F9.8, T14G12.10, T16A1.2, T16G1.18, T16G1.9, T19C11.1, T19C3.11, T19F4.5, T20D4.19, T21B6.11, T21B6.14, T21H8.11, T24B8.9, T24C4.2, T25B9.3, T26C11.10, T26C12.8, T26C12.9,
T27B1.3, T27F6.10, T27F7.10, T27F7.5, T27F7.7, T28A11.22, T28B11.10, T28B11.12, T28B11.13, T28B11.22, T28B8.1, T28C6.3, T28F12.4, T28F4.1, tag-18, tag-196, tag-340, tag-353, tasp-1, tba-1, tba-2, tbx-7, ten-1, tent-5, thk-1,
timm-23, tir-1, tlk-1, tlp-1, tmem-107, trap-2, trt-1, tsp-21, tub-2, txt-2, ubc-3, ubr-4, ufbp-1, unc-112, unc-5, unc-73, unc-84, uncp-18, vab-10, vab-8, vang-1, ver-3, vps-32.1, W01C8.12, W01D2.3,
W01D2.9, W03G11.17, W03G11.21, W03G11.8, W05B2.8, W05E10.10, W05E10.14, W05E10.19, W05E10.9, W05H9.4, W10C8.12, wapl-1, WBGene00016041, WBGene00021705, wwp-1, Y102A11A.14, Y102A11A.16, Y105C5A.1268, Y105C5A.1272, Y105C5B.1414, Y105C5B.1419, Y106G6A.8, Y111B2A.12, Y17D7C.3, Y17G9B.5,
Y22D7AL.10, Y24D9A.10, Y24D9A.9, Y37E3.30, Y38C1AA.16, Y38F1A.12, Y39A1A.28, Y42H9B.10, Y42H9B.7, Y43F4A.1, Y43F8B.2, Y43F8B.21, Y46E12A.12, Y47G6A.31, Y49E10.5, Y53F4B.11, Y53F4B.9, Y53G8AM.8, Y54G11A.17, Y54G2A.67, Y57A10A.38, Y59A8B.24, Y59C2A.2, Y65A5A.25, Y65A5A.26,
Y65A5A.t1, Y65B4BR.10, Y69A2AR.t2, Y71A12B.12, Y71A12B.18, Y71A12B.26, Y71F9B.18, Y71H2AM.20, Y73B6BL.29, Y77E11A.23, Y7A9D.62, Y7A9D.63, Y7A9D.65, Y82E9BR.1, Y82E9BR.17, zfp-1, zip-2, ZK1053.4, ZK377.13, ZK381.36, ZK381.57, ZK402.1, ZK402.2, ZK688.5, ZK688.7,
ZK795.7, ZK795.8, ZK938.1, ZK993.4, ztf-11
